# M15.33 T cells

Organism: Homo sapiens
Source: BloodGen3 blood transcription modules
Method: co-expression across 16 blood transcriptome conditions

Genes (35):
- INIP (INTS3 and NABP interacting protein)
- LOC653884
- SEC62 (SEC62 preprotein translocation factor)
- KDSR (3-ketodihydrosphingosine reductase)
- MRPS17 (mitochondrial ribosomal protein S17)
- POP5 (POP5 ribonuclease P/MRP subunit)
- IDUA (alpha-L-iduronidase)
- ZNF439 (zinc finger protein 439)
- NTPCR (nucleoside-triphosphatase, cancer-related)
- NUP210 (nucleoporin 210)
- RFC4 (replication factor C subunit 4)
- ICOS (inducible T cell costimulator)
- CSTF3 (cleavage stimulation factor subunit 3)
- CIPC (CLOCK interacting pacemaker)
- NMD3 (NMD3 ribosome export adaptor)
- ELP6 (elongator acetyltransferase complex subunit 6)
- BCL11A (BCL11 transcription factor A)
- RETREG1 (reticulophagy regulator 1)
- YBEY (ybeY metalloendoribonuclease)
- DYRK2 (dual specificity tyrosine phosphorylation regulated kinase 2)
- ZNF395 (zinc finger protein 395)
- OSBPL7 (oxysterol binding protein like 7)
- PLCXD1 (phosphatidylinositol specific phospholipase C X domain containing 1)
- TCEAL8 (transcription elongation factor A like 8)
- NCAPD2 (non-SMC condensin I complex subunit D2)
- TATDN1 (TatD DNase domain containing 1)
- P2RY10 (P2Y receptor family member 10)
- TMEM106C (transmembrane protein 106C)
- MCM3 (minichromosome maintenance complex component 3)
- NREP (neuronal regeneration related protein)
- ZNF329 (zinc finger protein 329)
- LOC728014
- ALDH3A2 (aldehyde dehydrogenase 3 family member A2)
- PRPS2 (phosphoribosyl pyrophosphate synthetase 2)
- SETD1A (SET domain containing 1A, histone lysine methyltransferase)

Module aggregate: A1
